# regulation of bipolar cell growth

Organism: Candidozyma auris
Source: Gene Ontology annotations
Aspect: biological process
Evidence codes: IEA electronic annotation

Any process that modulates the frequency, rate or extent of bipolar cell growth, polarized growth from both ends of a cell.

Genes annotated directly (1):
- B9J08_001297: acts upstream of or within, IEA

Further genes annotated to more specific terms (1):
B9J08_000417

Identifier: GO:0051516
Parent terms: is a regulation of unidimensional cell growth
Regulates: regulates bipolar cell growth
Child terms with annotated genes: positive regulation of bipolar cell growth (1)
